Gene set: Dyskeratosis congenita autosomal recessive
Species: Homo sapiens
Database: Enrichr library Rare Diseases AutoRIF ARCHS4 Predictions
Set type: genes associated with a disease
Resource: https://amp.pharm.mssm.edu/geneshot/

Genes (200):
KIF22, RPL29, MRPL28, EMG1, RRP7A, RPS2P5, MRTO4, AURKB, CAD, RCC2, MCM7, HNRNPM, SRSF2, CCT4, AURKAIP1, LSM4, ATAD3A, DHX37, RRP9, SNRPD3, ATIC, PTBP1, MLST8, ADISSP, XRCC6,
MRPL37, APRT, CCT7, ILF2, TCOF1, RNPS1, ZWINT, MTHFD1, MRPS2, CCT5, CCT3, RANBP1, HNRNPAB, RPS3, TOMM40, CTPS1, CCNF, MCM4, CDC6, CTU2, RPL18, CDCA5, STRA13, PHB2, TIMM13,
NLE1, KIFC1, EIF6, TCF19, MRPL16, TRMT1, NCLN, NUDC, PFAS, NCAPG2, NME1, STOML2, CHAF1A, PARP1, RRP1B, POLD2, MCRS1, PPIA, C1QBP, PRMT5, EIF5A, WDR4, SSNA1, FBL, PKMYT1,
FEN1, SMARCB1, DDX54, DNAJC9, PRPF19, EIF3B, CDC123, SRM, PA2G4, RPS10, MRPL11, TRAP1, EIF4A1, CDC25A, PRCC, RAN, IFRD2, SLC25A6, MRPL38, WDR77, GPATCH4, GPS1, IMPDH2, EIF3I, PRPS1,
RPL27, DTYMK, MYBL2, TRIM28, NOLC1, FASTKD4, FARSA, CCNA2, AK2, PLK1, HNRNPF, LMNB2, NPM3, CDC45, CYC1, GMNN, CDC20, CCDC124, RPL8, PHB1, PPAN, NOP2, SSRP1, U2AF2, CCT6A,
SF3B4, AHCY, MYBBP1A, RPS5, WDR5, ALYREF, UROD, ARMC6, RRS1, EIF3G, MRPL12, MRPL4, FOXM1, ADRM1, RPL10A, RCC1, GRWD1, TACC3, TUFM, RBM14, CDT1, BANF1, POLR2E, THOP1, RFWD3,
PRELID1, LSM7, PPM1G, SRRT, RUVBL1, TYMS, LAS1L, DDX39A, MIS18A, WDR18, PSMG1, SMPD4, RNASEH2A, SNRPB, E2F1, APEX1, NOP14, PAICS, NUP188, NOC2L, TK1, MRPS34, VARS1, LIG1, PRDX1,
MCM3, MCM2, IPO4, RPL18A, ILF3, MCM5, RUVBL2, NOP16, UNG, CCDC86, SIVA1, RAVER1, PRMT1, PPP1R14B, NUP62, STIP1, NME2, SAE1, POLD1, PCNA, GEMIN4, PES1, SNRPA, NOB1, TSR1
